Term: ICD10:F02
Species: Homo sapiens
Database: DISEASES (Jensen lab), knowledge channel; confidence from 1 to 5

Genes annotated directly (5):
- SNCA (synuclein alpha): confidence 4, AmyCo | confidence 5, MedlinePlus
- SNCB (synuclein beta): confidence 5, MedlinePlus
- APP (amyloid beta precursor protein): confidence 4, AmyCo
- APOE (apolipoprotein E): confidence 5, MedlinePlus
- GBA1 (glucosylceramidase beta 1): confidence 5, MedlinePlus
